GO0032693 negative regulation of interleukin 10 production
Homo sapiens, miEAA, miRWalk GO mature

microRNAs (3):
hsa-miR-335-5p, hsa-mir-31, hsa-miR-31-5p
